# Pseudo-TORCH Syndrome 3

Organism: Rattus norvegicus
Source: Rat Genome Database disease ontology annotations
Evidence codes: ISO sequence orthology

Genes annotated directly (1):
- Stat2 (signal transducer and activator of transcription 2): ISO from OMIM; ISO from ClinVar PMID:25741868

Identifier: DOID:9006806
Synonyms: PTORCH3
Parent terms: is a immune system disease; is a Pseudo-TORCH Syndrome
